essential thrombocythemia
Drosophila melanogaster, Alliance of Genome Resources disease annotations

A myeloproliferative neoplasm that is characterized by sustained thrombocytosis in the blood, increased numbers of large, mature megakaryocytes in the bone marrow, and episodes of thrombosis and/or hemorrhage and that results in the overproduction of platelets.

Identifier: DOID:2224
Synonyms: autosomal dominant thrombocytoses; autosomal dominant thrombocytosis; essential thrombocythaemia; Essential Thrombocythemias; familial thrombocytosis; Hemorrhagic Thrombocythemia
Parent terms: is a myeloproliferative neoplasm; is a thrombocytosis
Evidence codes: IEA electronic annotation

Associated genes (6):
- Calr (Calreticulin): implicated via orthology, IEA based on CALR (Hsa); IEA based on CALR (Hsa), Calr (Mmu)
- Lnk (Lnk): implicated via orthology, IEA based on SH2B3 (Hsa)
- Snmp1 (Sensory neuron membrane protein 1): marker via orthology, IEA based on CD36 (Hsa)
- Myb (Myb oncogene-like): implicated via orthology, IEA based on Myb (Mmu)
- Snmp2 (Sensory neuron membrane protein 2): marker via orthology, IEA based on CD36 (Hsa)
- hop (hopscotch): implicated via orthology, IEA based on JAK2 (Hsa), Jak2 (Mmu); IEA based on JAK2 (Hsa)
